Organism: Saccharomyces cerevisiae S288C
Source: Saccharomyces Genome Database phenotype annotations

Genes whose perturbation gives this phenotype (73):
- ERG6 (sterol 24-C-methyltransferase): null, classical genetics PMID:27711131; null, systematic mutation set PMID:27711131
- YMR326C: null, systematic mutation set PMID:27711131
- DBP7 (putative ATP-dependent RNA helicase): null, systematic mutation set PMID:27711131
- YBR277C: null, systematic mutation set PMID:27711131
- MRT4 (ribosome assembly factor MRT4): null, systematic mutation set PMID:27711131
- RSA1 (Rsa1p): null, systematic mutation set PMID:27711131
- RPS16B (40S ribosomal protein uS9 RPS16B): null, systematic mutation set PMID:27711131
- SKA1 (Ska1p): null, systematic mutation set PMID:27711131
- APJ1 (Apj1p): null, systematic mutation set PMID:27711131
- RPS27B (40S ribosomal protein eS27 RPS27B): null, systematic mutation set PMID:27711131
- YDL242W (uncharacterized protein): null, systematic mutation set PMID:27711131
- EPO1 (Epo1p): null, systematic mutation set PMID:27711131
- PUT1 (proline dehydrogenase): null, systematic mutation set PMID:27711131
- CUB1 (Cub1p): null, systematic mutation set PMID:27711131
- ERG24 (delta(14)-sterol reductase): null, systematic mutation set PMID:27711131
- GET2 (GET complex subunit GET2): null, systematic mutation set PMID:27711131
- NCW2 (Ncw2p): null, systematic mutation set PMID:27711131
- STB2 (Stb2p): null, systematic mutation set PMID:27711131
- YHM2 (Yhm2p): null, systematic mutation set PMID:27711131
- RRP6 (exosome nuclease subunit RRP6): null, systematic mutation set PMID:27711131
- YPL261C (uncharacterized protein): null, systematic mutation set PMID:27711131
- SPG5 (Spg5p): null, systematic mutation set PMID:27711131
- MAY24 (May24p): null, systematic mutation set PMID:27711131
- CTF8 (Ctf8p): null, systematic mutation set PMID:27711131
- VPS64 (Vps64p): null, systematic mutation set PMID:27711131
- PMP1 (proteolipid ATPase): null, systematic mutation set PMID:27711131
- RPA14 (DNA-directed RNA polymerase I subunit RPA14): null, systematic mutation set PMID:27711131
- SRB5 (Srb5p): null, systematic mutation set PMID:27711131
- REG1 (protein phosphatase regulator REG1): null, systematic mutation set PMID:27711131
- ERG2 (C-8 sterol isomerase ERG2): null, classical genetics PMID:27711131; null, systematic mutation set PMID:27711131
- BUD19 (Dubious open reading frame; unlikely to encode a functional protein, based on available experimental and comparative sequence data; not conserved in closely related Saccharomyces species; 88% of ORF overlaps the verified gene RPL39; diploid mutant displays a weak budding pattern phenotype in a systematic assay): null, systematic mutation set PMID:27711131
- SRB8 (Srb8p): null, systematic mutation set PMID:27711131
- TCO89 (Tco89p): null, systematic mutation set PMID:27711131
- BCH2 (Bch2p): null, systematic mutation set PMID:27711131
- PSR1 (phosphatase): null, systematic mutation set PMID:27711131
- BUD26 (Dubious open reading frame; unlikely to encode a functional protein, based on available experimental and comparative sequence data; not conserved in closely related Saccharomyces species; 1% of ORF overlaps the verified gene SNU56; diploid mutant displays a weak budding pattern phenotype in a systematic assay): null, systematic mutation set PMID:27711131
- OPI1 (transcriptional regulator OPI1): null, systematic mutation set PMID:27711131
- FPK1 (serine/threonine protein kinase FPK1): null, systematic mutation set PMID:27711131
- APE3 (aminopeptidase Y): null, systematic mutation set PMID:27711131
- RPS10B (40S ribosomal protein eS10 RPS10B): null, systematic mutation set PMID:27711131
- GYL1 (Gyl1p): null, systematic mutation set PMID:27711131
- MTC6 (Mtc6p): null, systematic mutation set PMID:27711131
- RPL8A (60S ribosomal protein eL8 RPL8A): null, systematic mutation set PMID:27711131
- PCD1 (8-oxo-dGTP diphosphatase): null, systematic mutation set PMID:27711131
- STV1 (H(+)-transporting V0 sector ATPase subunit a): null, systematic mutation set PMID:27711131
- DLT1 (Dlt1p): null, systematic mutation set PMID:27711131
- RAS2 (Ras family GTPase RAS2): null, systematic mutation set PMID:27711131
- MTC2 (Mtc2p): null, systematic mutation set PMID:27711131
- PRE9 (proteasome core particle subunit alpha 3): null, systematic mutation set PMID:27711131
- ATG15 (triglyceride lipase ATG15): null, systematic mutation set PMID:27711131
- PHO5 (acid phosphatase PHO5): null, systematic mutation set PMID:27711131
- UGA1 (4-aminobutyrate transaminase): null, systematic mutation set PMID:27711131
- RPS16A (40S ribosomal protein uS9 RPS16A): null, systematic mutation set PMID:27711131
- ECM22 (Ecm22p): null, systematic mutation set PMID:27711131
- RPL39 (60S ribosomal protein eL39 RPL39): null, systematic mutation set PMID:27711131
- YCL001W-A (uncharacterized protein): null, systematic mutation set PMID:27711131
- YCR085W (uncharacterized protein): null, systematic mutation set PMID:27711131
- MDM36 (Mdm36p): null, systematic mutation set PMID:27711131
- SMY2 (Smy2p): null, systematic mutation set PMID:27711131
- YPL077C (uncharacterized protein): null, systematic mutation set PMID:27711131
- TMA23 (Tma23p): null, systematic mutation set PMID:27711131
- RPS11A (40S ribosomal protein uS17 RPS11A): null, systematic mutation set PMID:27711131
- YDR442W: null, systematic mutation set PMID:27711131
- MTC4 (Mtc4p): null, systematic mutation set PMID:27711131
- PIH1 (Pih1p): null, systematic mutation set PMID:27711131
- RPS4A (40S ribosomal protein eS4 RPS4A): null, systematic mutation set PMID:27711131
- HCM1 (Hcm1p): null, systematic mutation set PMID:27711131
- RPS19B (40S ribosomal protein eS19 RPS19B): null, systematic mutation set PMID:27711131
- LHS1 (Hsp70 family chaperone LHS1): null, systematic mutation set PMID:27711131
- YAR1 (Yar1p): null, systematic mutation set PMID:27711131
- HPR1 (Hpr1p): null, systematic mutation set PMID:27711131
- YML018C (uncharacterized protein): null, systematic mutation set PMID:27711131
- ERG28 (Erg28p): null, classical genetics, reconstructed and sporulated using BY4743; original EUROSCARF strain is nigericin resistant but has  PMID:27711131

Phenotype: resistance to chemicals: increased (valinomycin)
Parent terms: is a resistance to chemicals: increased
